head (part 1 of 4)
Danio rerio, Alliance of Genome Resources curated wild-type expression

Organism subdivision which is the part of the body which consists of the cranial and pharyngeal regions.

Identifier: ZFA:0001114
Parent terms: is a organism subdivision
Child terms with annotated genes: eye (4007); naris (4); oral region (272); barbel (37); cranium (1077); cranial vasculature (166); pharyngeal arch (1801); opercular cavity (1); maxillary barbel (7); cranial motor neuron (10); cephalic mesoderm (5)
Aspect: zebrafish anatomy
Further genes annotated only to more specific terms: 4115

Genes expressed here (1210):
- aaas: (Larval:Protruding-mouth, RNA in situ) PMID:32703943; (Hatching:Long-pec, RNA in situ) PMID:32703943; 1 more
- abcb4: (Pharyngula:High-pec, RNA in situ) PMID:25193616; (Larval:Day 4, RNA in situ) PMID:25193616; 6 more
- abcd4 (ATP binding cassette subfamily D member 4): (Pharyngula:Prim-5, RT-PCR) PMID:31113616
- abraxas1: (Pharyngula:Prim-25, RT-PCR) PMID:33476374; (Hatching:Long-pec, RT-PCR) PMID:33476374
- acox1 (acyl-CoA oxidase 1, palmitoyl): (Segmentation:14-19 somites, RNA in situ) PMID:17090698
- acta1a: (Larval:Protruding-mouth, RT-PCR) PMID:39171526
- ada2a: (Hatching:Long-pec, RNA in situ) PMID:24552284; (Larval:Protruding-mouth, RNA in situ) PMID:24552284
- ada2b: (Hatching:Long-pec, RNA in situ) PMID:24552284; (Larval:Protruding-mouth, RNA in situ) PMID:24552284
- adamts9: (Larval:Day 6, RNA in situ) PMID:33290818; (Larval:Day 4, RNA in situ) PMID:33290818; 1 more
- adap2: (Hatching:Long-pec, RNA in situ) PMID:24711647; (Larval:Protruding-mouth, RNA in situ) PMID:24711647
- adcy5: (Larval:Days 21-29, RT-PCR) PMID:19571131; (Larval:Days 7-13, RT-PCR) PMID:19571131; 1 more
- add2: (Larval:Protruding-mouth, RNA in situ) PMID:27526058
- add3a: (Pharyngula:Prim-5, RNA in situ) PMID:41589307; (Hatching:Long-pec, RNA in situ) PMID:41589307; 4 more
- adgra2: (Pharyngula:Prim-25, RT-PCR) PMID:40339127
- adgrg6: (Hatching:Long-pec, RNA in situ) PMID:24067352
- adh5: (Hatching:Pec-fin, RNA in situ) PMID:12622732; (Segmentation:14-19 somites, RNA in situ) PMID:12622732
- adipoqa: (Pharyngula:Prim-5, RNA in situ) PMID:18489000
- adipor2: (Pharyngula:Prim-5, RNA in situ) PMID:18489000
- aggf1: (Pharyngula:Prim-25, RNA in situ) PMID:25564648; (Pharyngula:Prim-5, RNA in situ) PMID:23197652; 2 more
- agtr2: (Pharyngula:Prim-5, RNA in situ) PMID:19504456
- ahsa1b: (Pharyngula:Prim-5, RNA in situ) PMID:35830921; (Hatching:Long-pec, RNA in situ) PMID:35830921
- aicda: (Larval:Protruding-mouth, RNA in situ) PMID:20850014
- aifm4: (Larval:Day 4, mass spec) PMID:35831435
- ajuba: (Hatching:Long-pec, RNA in situ) PMID:22771034
- ak2: (Pharyngula:Prim-5, RNA in situ) PMID:26150473; (Segmentation:26+ somites, RNA in situ) PMID:26150473
- akt2: (Pharyngula:Prim-5, RNA in situ) PMID:28132765; (Larval:Day 4, RNA in situ) PMID:28132765; 2 more
- alcama: (Segmentation:5-9 somites, RNA in situ) PMID:16750657; (Pharyngula:Prim-15, immunohistochemistry) PMID:21073867
- alcamb: (Segmentation:20-25 somites, RNA in situ) PMID:16750657; (Segmentation:5-9 somites, RNA in situ) PMID:16750657
- aldh1a2: (Pharyngula:Prim-5, RNA in situ) PMID:20423710; (Larval:Day 5, RT-PCR) PMID:29176573
- alox5b.3: (Larval:Day 4, RT-PCR) PMID:36396940
- als2a: (Larval:Day 4, RNA in situ) PMID:30165106
- als2b: (Larval:Day 4, RNA in situ) PMID:30165106
- alx4a: (Larval:Protruding-mouth, RT-PCR) PMID:27069811; (Larval:Days 7-13, RT-PCR) PMID:27069811; 3 more
- ambra1b: (Pharyngula:Prim-5, RNA in situ) PMID:23348054
- amer1 (APC membrane recruitment protein 1): (Pharyngula:Prim-5, RNA in situ) PMID:17510365; (Hatching:Long-pec, RNA in situ) PMID:17510365
- ankef1a: (Pharyngula:Prim-5, RNA in situ) PMID:31520739; (Hatching:Long-pec, RNA in situ) PMID:31520739
- ankef1b: (Hatching:Long-pec, RNA in situ) PMID:31520739; (Pharyngula:Prim-5, RNA in situ) PMID:31520739
- ankha: (Larval:Day 4, RNA in situ) PMID:39311118; (Hatching:Long-pec, RNA in situ) PMID:39311118; 1 more
- ankhb: (Larval:Protruding-mouth, RNA in situ) PMID:39311118; (Hatching:Long-pec, RNA in situ) PMID:39311118
- anks3 (ankyrin repeat and sterile alpha motif domain containing 3): (Larval:Protruding-mouth, RNA in situ) PMID:27417436; (Hatching:Long-pec, RNA in situ) PMID:27417436; 1 more
- ano3: (Larval:Day 5, expression assay) PMID:26004199
- aox5: (Larval:Day 6, RNA in situ) PMID:18417109
- ap1g2: (Segmentation:14-19 somites, RNA in situ) PMID:28372831; (Hatching:Long-pec, RNA in situ) PMID:28372831
- apex1: (Larval:Protruding-mouth, RNA in situ) PMID:16966376; (Hatching:Long-pec, RNA in situ) PMID:16966376
- apln: (Pharyngula:Prim-5, RNA in situ) PMID:17336905
- aplp2: (Pharyngula:Prim-5, RNA in situ) PMID:32576936
- apoeb: (Larval:Day 5, RNA in situ) PMID:25633982; (Larval:Day 4, mass spec) PMID:35831435; 5 more
- appa: (Pharyngula:Prim-5, RNA in situ) PMID:32576936
- araf: (Pharyngula:Prim-25, RNA in situ) PMID:26306042; (Pharyngula:Prim-5, RNA in situ) PMID:26306042
- arf1: (Larval:Protruding-mouth, RNA in situ) PMID:19320994; (Pharyngula:Prim-25, RNA in situ) PMID:19320994; 5 more
- arhgef11: (Pharyngula:Prim-5, RNA in situ) PMID:17267448
- arhgef28a (Rho guanine nucleotide exchange factor 28a): (Pharyngula:Prim-5, RNA in situ) PMID:27824130
- arl3l2: (Pharyngula:Prim-5, RNA in situ) PMID:27079236; (Hatching:Long-pec, RT-PCR) PMID:36396940; 2 more
- arl4aa: (Pharyngula:Prim-25, RNA in situ) PMID:32220330; (Hatching:Long-pec, RNA in situ) PMID:32220330
- armc10 (armadillo repeat containing 10): (Pharyngula:Prim-5, RNA in situ) PMID:28849214; (Larval:Day 4, RNA in situ) PMID:28849214; 2 more
- asap1a: (Pharyngula:Prim-5, RNA in situ) PMID:33194781
- asap1b: (Pharyngula:Prim-5, RNA in situ) PMID:33194781
- ascc1: (Hatching:Long-pec, RNA in situ) PMID:26924529; (Pharyngula:Prim-5, RNA in situ) PMID:26924529
- asgr1a: (Adult, RT-PCR) PMID:31689552; (Pharyngula:Prim-5, RNA in situ) PMID:31689552
- asgrl1 (asialoglycoprotein receptor like 1): (Hatching:Long-pec, RNA in situ) PMID:30120977; (Larval:Protruding-mouth, RNA in situ) PMID:30120977; 3 more
- asic2 (acid sensing ion channel subunit 2): (Adult, western) PMID:23328442
- atf4a: (Hatching:Long-pec, RNA in situ) PMID:26821951
- atf6: (Hatching:Long-pec, RNA in situ) PMID:26821951
- atf7b: (Pharyngula:Prim-5, RNA in situ) PMID:15906372
- atg5: (Hatching:Long-pec, RNA in situ) PMID:22082871; (Larval:Day 4, RNA in situ) PMID:22082871; 1 more
- atp11a: (Pharyngula:Prim-5, RNA in situ) PMID:40223426; (Hatching:Long-pec, RNA in situ) PMID:32344036; 2 more
- atp11b: (Hatching:Long-pec, RNA in situ) PMID:32344036
- atp11c: (Pharyngula:Prim-5, RNA in situ) PMID:32344036
- atp5f1a: (Pharyngula:Prim-5, RNA in situ) PMID:31518507; (Larval:Protruding-mouth, RNA in situ) PMID:31518507; 1 more
- atp6v0cb: (Pharyngula:Prim-5, RNA in situ) PMID:19005681
- atp6v1h: (Larval:Day 5, RNA in situ) PMID:28158191
- atp7b: (Larval:Day 5, RNA in situ) PMID:29473169
- aurka: (Larval:Protruding-mouth, RNA in situ) PMID:20625580
- axin1 (axin 1): (Pharyngula:Prim-15, RNA in situ) PMID:30283086
- b3glcta: (Pharyngula:Prim-5, RNA in situ) PMID:28926587; (Hatching:Long-pec, RT-PCR) PMID:28926587
- b3glctb: (Hatching:Long-pec, RT-PCR) PMID:28926587; (Pharyngula:Prim-5, RNA in situ) PMID:28926587
- bach1a: (Hatching:Long-pec, RNA in situ) PMID:26992035; (Larval:Day 4, RNA in situ) PMID:26992035; 3 more
- bach1b: (Larval:Day 4, RNA in situ) PMID:26992035; (Larval:Protruding-mouth, RNA in situ) PMID:26992035
- bach2a: (Pharyngula:Prim-25, RNA in situ) PMID:26992035; (Pharyngula:Prim-5, RNA in situ) PMID:26992035; 3 more
- bach2b: (Pharyngula:Prim-5, RNA in situ) PMID:26992035; (Larval:Day 4, RNA in situ) PMID:26992035; 3 more
- banf1: (Larval:Day 4, mass spec) PMID:35831435
- bbc3: (Hatching:Pec-fin, RNA in situ) PMID:22965233; (Larval:Protruding-mouth, RNA in situ) PMID:22965233; 2 more
- bbx (BBX high mobility group box domain containing): (Hatching:Long-pec, RNA in situ) PMID:25079045; (Pharyngula:Prim-25, RNA in situ) PMID:25079045; 4 more
- bcas2: (Pharyngula:Prim-25, RNA in situ) PMID:30482793; (Hatching:Long-pec, RNA in situ) PMID:30482793
- bco2l: (Segmentation:20-25 somites, RNA in situ) PMID:22764054
- blm: (Pharyngula:Prim-5, RNA in situ) PMID:35436990; (Segmentation:14-19 somites, RNA in situ) PMID:35436990
- blzf1 (basic leucine zipper nuclear factor 1): (Pharyngula:Prim-5, RNA in situ) PMID:27824130
- bmp2a: (Larval:Day 5, RT-PCR) PMID:27069811; (Hatching:Long-pec, RNA in situ) PMID:36332886; 5 more
- bmp2b: (Larval:Day 5, RT-PCR) PMID:27069811; (Hatching:Long-pec, RNA in situ) PMID:36332886; 5 more
- bmp3: (Segmentation:5-9 somites, RNA in situ) PMID:22876193; (Segmentation:10-13 somites, RNA in situ) PMID:22876193
- bmp4: (Pharyngula:Prim-5, RNA in situ) PMID:25617839
- bmp7a: (Segmentation:10-13 somites, RNA in situ) PMID:35372349; (Pharyngula:Prim-5, RNA in situ) PMID:35372349
- bmper (BMP binding endothelial regulator): (Hatching:Long-pec, RNA in situ) PMID:17618647; (Pharyngula:Prim-5, RNA in situ) PMID:17618647
- bmpr1aa: (Hatching:Long-pec, RNA in situ) PMID:30324105; (Pharyngula:Prim-15, RNA in situ) PMID:30324105; 3 more
- bmpr2a: (Pharyngula:Prim-5, RNA in situ) PMID:18222420; (Segmentation:20-25 somites, RNA in situ) PMID:18222420; 1 more
- bmpr2b: (Segmentation:10-13 somites, RNA in situ) PMID:18222420; (Pharyngula:Prim-25, RNA in situ) PMID:18222420; 1 more
- bnc1: (Pharyngula:Prim-5, RNA in situ) PMID:19956727
- bnip1a: (Pharyngula:Prim-15, RNA in situ) PMID:23725763; (Hatching:Long-pec, RNA in situ) PMID:23725763; 2 more
- bnip1b (BCL2 interacting protein 1b): (Pharyngula:Prim-15, RNA in situ) PMID:23725763; (Hatching:Pec-fin, RNA in situ) PMID:23725763; 2 more
- bnip3lb (BCL2 interacting protein 3 like b): (Hatching:Long-pec, RNA in situ) PMID:21792176
- bop1: (Pharyngula:Prim-5, RNA in situ) PMID:29225165
- bptf: (Pharyngula:Prim-5, RNA in situ) PMID:26041917; (Pharyngula:Prim-15, RNA in situ) PMID:26041917
- brcc3: (Pharyngula:Prim-5, RNA in situ) PMID:21596366
- brd2a: (Pharyngula:Prim-5, RNA in situ) PMID:18402692; (Segmentation:14-19 somites, RNA in situ) PMID:18402692
- brd2b (bromodomain containing 2b): (Segmentation:14-19 somites, RNA in situ) PMID:18402692
- brd4: (Segmentation:20-25 somites, RNA in situ) PMID:18498094; (Pharyngula:Prim-5, RNA in situ) PMID:18498094; 3 more
- brf1a: (Larval:Day 5, expression assay) PMID:25561519
- brf1b: (Larval:Day 5, expression assay) PMID:25561519
- brinp1: (Adult, RT-PCR) PMID:25981450
- brinp2 (BMP/retinoic acid inducible neural specific 2): (Adult, RT-PCR) PMID:25981450
- brinp3a.1: (Adult, RT-PCR) PMID:25981450
- brinp3a.2 (BMP/retinoic acid inducible neural specific 3a, tandem duplicate 2): (Adult, RT-PCR) PMID:25981450
- brinp3b: (Adult, RT-PCR) PMID:25981450
- brpf1: (Hatching:Long-pec, RNA in situ) PMID:18469222
- btr01: (Pharyngula:Prim-5, RNA in situ) PMID:25840431
- c3a.1 (complement C3a, tandem duplicate 1): (Larval:Day 4, mass spec) PMID:35831435
- camk2g1: (Larval:Day 4, mass spec) PMID:35831435
- canx: (Gastrula:Shield, RNA in situ) PMID:23873374; (Gastrula:90%-epiboly, RNA in situ) PMID:23873374; 9 more
- capn3a: (Larval:Protruding-mouth, RNA in situ) PMID:30944473; (Pharyngula:Prim-5, RNA in situ) PMID:30944473; 4 more
- capzb: (Larval:Protruding-mouth, RNA in situ) PMID:26758871
- casr: (Larval:Day 4, immunohistochemistry) PMID:24381181
- cat (catalase): (Hatching:Long-pec, RNA in situ) PMID:20556416
- cbln12: (Larval:Day 5, RT-PCR) PMID:36009362; (Larval:Protruding-mouth, RT-PCR) PMID:36009362
- cbr1l: (Adult, RT-PCR) PMID:16765461
- cby1 (chibby 1, beta catenin antagonist): (Hatching:Long-pec, RNA in situ) PMID:33131181
- ccbe1: (Larval:Protruding-mouth, RNA in situ) PMID:24903752; (Hatching:Long-pec, RNA in situ) PMID:24903752; 1 more
- ccdc32: (Larval:Protruding-mouth, RNA in situ) PMID:32307552; (Segmentation:14-19 somites, RNA in situ) PMID:32307552
- ccl25b (C-C motif chemokine ligand 25b): (Larval:Protruding-mouth, RNA in situ) PMID:22342843
- ccn1: (Larval:Day 6, RT-PCR) PMID:27069811; (Larval:Days 7-13, RT-PCR) PMID:27069811; 3 more
- ccn2a: (Pharyngula:Prim-5, RNA in situ) PMID:25617839
- ccn2b: (Pharyngula:Prim-5, RNA in situ) PMID:25617839
- ccnb1: (Pharyngula:Prim-5, RNA in situ) PMID:30930047; (Hatching:Long-pec, RNA in situ) PMID:18509551
- ccnd1: (Hatching:Long-pec, RNA in situ) PMID:32703943; (Hatching:Long-pec, RNA-seq) PMID:32703943; 1 more
- ccne2: (Hatching:Long-pec, RNA in situ) PMID:23515471
- cd22: (Larval:Days 7-13, RNA in situ) PMID:20849876
- cd248a: (Segmentation:10-13 somites, RNA in situ) PMID:36119065; (Larval:Day 5, RNA in situ) PMID:36119065; 4 more
- cd248b (CD248 molecule, endosialin b): (Segmentation:10-13 somites, RNA in situ) PMID:36119065; (Larval:Day 4, RNA in situ) PMID:36119065; 6 more
- cdc16: (Larval:Protruding-mouth, RNA in situ) PMID:17141209
- cdc26: (Larval:Protruding-mouth, RNA in situ) PMID:17141209
- cdc7: (Hatching:Long-pec, RT-PCR) PMID:33476374; (Pharyngula:Prim-25, RT-PCR) PMID:33476374
- cdh5: (Pharyngula:Prim-5, RNA in situ) PMID:22750409; (Larval:Protruding-mouth, RNA in situ) PMID:18832752
- cdkn1a: (Larval:Day 5, RT-PCR) PMID:36009362; (Larval:Protruding-mouth, RT-PCR) PMID:36009362; 4 more
- cdt1: (Pharyngula:Prim-5, RNA in situ) PMID:37961805
- celsr1b: (Segmentation:14-19 somites, RNA in situ) PMID:15882862
- cenph: (Hatching:Long-pec, RNA in situ) PMID:20573960; (Pharyngula:Prim-25, RNA in situ) PMID:20573960; 1 more
- cenpv (centromere protein V): (Larval:Day 4, RNA in situ) PMID:30165106
- cep126: (Hatching:Pec-fin, RT-PCR) PMID:36396940; (Hatching:Long-pec, RT-PCR) PMID:36396940; 1 more
- cep162: (Pharyngula:Prim-5, RNA in situ) PMID:23644468
- cep44: (Pharyngula:Prim-25, RT-PCR) PMID:33476374; (Hatching:Long-pec, RT-PCR) PMID:33476374
- cfdp1: (Larval:Protruding-mouth, RNA in situ) PMID:37566073; (Segmentation:5-9 somites, RNA in situ) PMID:33987914; 8 more
- cftr: (Segmentation:5-9 somites, RNA in situ) PMID:29449653
- cga: (Larval:Days 14-20, RT-PCR) PMID:34440752
- chaf1b: (Segmentation:20-25 somites, RNA in situ) PMID:18156805
- chchd4a: (Larval:Day 5, RNA in situ) PMID:30457989
- chchd4b: (Pharyngula:Prim-5, RNA in situ) PMID:30457989; (Larval:Day 5, RNA in situ) PMID:30457989
- chd7: (Segmentation:1-4 somites, RNA in situ) PMID:22363697; (Pharyngula:Prim-5, RNA in situ) PMID:27418670; 1 more
- chd8: (Larval:Day 4, RNA in situ) PMID:24998929; (Larval:Protruding-mouth, RNA in situ) PMID:24998929
- chek2: (Pharyngula:Prim-5, RNA in situ) PMID:42169006; (Pharyngula:Prim-5, RNA in situ) PMID:18287205; 1 more
- chmp7: (Pharyngula:Prim-5, RNA in situ) PMID:33159045; (Hatching:Long-pec, RNA in situ) PMID:33159045; 1 more
- chst12a: (Hatching:Long-pec, RNA in situ) PMID:25793894; (Pharyngula:Prim-25, RNA in situ) PMID:25793894
- chst13: (Larval:Protruding-mouth, RNA in situ) PMID:25793894; (Hatching:Long-pec, RNA in situ) PMID:25793894
- chst14: (Pharyngula:Prim-5, RNA in situ) PMID:25793894
- chst3a: (Hatching:Long-pec, RNA in situ) PMID:25793894; (Pharyngula:Prim-5, RNA in situ) PMID:25793894
- chst6: (Pharyngula:Prim-5, RNA in situ) PMID:39642091; (Pharyngula:Prim-15, RNA in situ) PMID:39642091
- chst7: (Pharyngula:Prim-25, RNA in situ) PMID:25793894
- cica: (Pharyngula:Prim-25, RNA in situ) PMID:25079045; (Pharyngula:Prim-5, RNA in situ) PMID:25079045; 2 more
- cicb: (Hatching:Pec-fin, RNA in situ) PMID:25079045; (Hatching:Long-pec, RNA in situ) PMID:25079045; 2 more
- clcn7: (Larval:Protruding-mouth, RNA in situ) PMID:30867839; (Hatching:Long-pec, RNA in situ) PMID:30867839; 3 more
- cldn15lb: (Pharyngula:High-pec, RNA in situ) PMID:22020048
- cldn3c: (Larval:Protruding-mouth, RNA in situ) PMID:34046408
- cldn5b: (Pharyngula:Prim-15, RT-PCR) PMID:32576859
- cln5: (Pharyngula:Prim-5, RNA in situ) PMID:35681535; (Larval:Day 5, RNA in situ) PMID:35681535; 1 more
- clocka (clock circadian regulator a): (Hatching:Long-pec, RNA in situ) PMID:28687631; (Larval:Protruding-mouth, RNA in situ) PMID:28687631
- clstn1: (Pharyngula:Prim-5, RNA in situ) PMID:28473757
- cnbpa: (Hatching:Pec-fin, RNA in situ) PMID:17471504
- cnot3a: (Hatching:Long-pec, RNA in situ) PMID:31231471; (Pharyngula:Prim-5, RNA in situ) PMID:31231471
- cnot3b: (Pharyngula:Prim-5, RNA in situ) PMID:31231471; (Hatching:Long-pec, RNA in situ) PMID:31231471
- cnr1 (cannabinoid receptor 1): (Larval:Protruding-mouth, RT-PCR) PMID:31881740; (Larval:Protruding-mouth, western) PMID:31881740
- cobll1a (cordon-bleu WH2 repeat protein like 1a): (Segmentation:14-19 somites, RNA in situ) PMID:38699158
- col10a1a: (Larval:Protruding-mouth, RT-PCR) PMID:39171526
- col11a2: (Larval:Protruding-mouth, RT-PCR) PMID:39171526
- col12a1a: (Hatching:Long-pec, immunohistochemistry) PMID:18983916; (Larval:Protruding-mouth, immunohistochemistry) PMID:18983916; 3 more
- col2a1a: (Pharyngula:Prim-5, RT-PCR) PMID:38456586; (Larval:Day 4, RT-PCR) PMID:27069811; 6 more
- col2a1b: (Pharyngula:Prim-5, RNA in situ) PMID:25617839
- col4a1 (collagen, type IV, alpha 1): (Pharyngula:Prim-5, RNA in situ) PMID:31034836; (Larval:Protruding-mouth, RNA in situ) PMID:40846110; 1 more
- col4a2: (Hatching:Long-pec, RNA in situ) PMID:31034836; (Pharyngula:Prim-5, RNA in situ) PMID:31034836
- col4a5: (Hatching:Long-pec, RNA in situ) PMID:31034836; (Larval:Day 4, RNA in situ) PMID:35716957; 1 more
- col4a6: (Larval:Day 4, RNA in situ) PMID:35716957; (Hatching:Long-pec, RNA in situ) PMID:31034836
- col6a3: (Larval:Day 5, expression assay) PMID:26004199
- col9a2: (Pharyngula:Prim-15, RNA in situ) PMID:26528772; (Pharyngula:Prim-5, RNA in situ) PMID:26528772
- colec11: (Segmentation:10-13 somites, RNA in situ) PMID:21258343
- cops5: (Hatching:Long-pec, RNA in situ) PMID:28928022; (Larval:Protruding-mouth, RNA in situ) PMID:28928022
- coro7: (Pharyngula:Prim-5, RNA in situ) PMID:37891482
- cp: (Larval:Day 4, RT-PCR) PMID:36396940
- cpa6: (Pharyngula:Prim-25, RNA in situ) PMID:20885977; (Pharyngula:Prim-15, RNA in situ) PMID:20885977; 2 more
- cpn1: (Larval:Protruding-mouth, RT-PCR) PMID:27069811; (Larval:Day 6, RT-PCR) PMID:27069811; 3 more
- cpsf1: (Segmentation:14-19 somites, RNA in situ) PMID:21330472
- crestin: (Segmentation:20-25 somites, RNA in situ) PMID:19761845; (Pharyngula:Prim-5, RNA in situ) PMID:33358912; 3 more
- crhb: (Pharyngula:Prim-15, RT-PCR) PMID:19366623; (Pharyngula:Prim-25, RT-PCR) PMID:19366623; 8 more
- crip2: (Pharyngula:Prim-5, RNA in situ) PMID:24823359; (Segmentation:14-19 somites, RNA in situ) PMID:24823359
- crispld2: (Pharyngula:Prim-5, RNA in situ) PMID:22887593; (Larval:Day 5, RNA in situ) PMID:22887593; 3 more
- crtc3: (Pharyngula:Prim-5, RNA in situ) PMID:25840431
- cryaa: (Larval:Day 6, RNA-seq) PMID:40379758
- cryba1a: (Larval:Day 6, RNA-seq) PMID:40379758
- crybb1l2: (Larval:Day 6, RNA-seq) PMID:40379758
- csf1rb: (Larval:Protruding-mouth, RNA in situ) PMID:34979548
- csgalnact2: (Larval:Protruding-mouth, RNA in situ) PMID:23703795
- csnk1a1: (Pharyngula:High-pec, RNA in situ) PMID:18064361
- csnk1da: (Gastrula:Bud, RNA in situ) PMID:18064361
- csrnp1b: (Gastrula:Bud, RNA in situ) PMID:19544579
- cst14b.2: (Pharyngula:Prim-5, RNA in situ) PMID:31477754
- ctnnb1: (Segmentation:14-19 somites, RNA in situ) PMID:8562427; (Segmentation:1-4 somites, RNA in situ) PMID:8562427
- ctsk: (Larval:Day 6, RT-PCR) PMID:27069811; (Larval:Day 5, RT-PCR) PMID:27069811; 3 more
- ctslb: (Larval:Day 4, RNA in situ) PMID:31477754; (Segmentation:10-13 somites, RNA in situ) PMID:18534570
- cxcl12a: (Larval:Protruding-mouth, RNA in situ) PMID:22342843; (Larval:Protruding-mouth, RNA in situ) PMID:24903752; 4 more
- cxcl12b: (Segmentation:14-19 somites, RNA in situ) PMID:19797767; (Segmentation:26+ somites, RNA in situ) PMID:19797767; 6 more
- cxcr1: (Pharyngula:Prim-5, RNA in situ) PMID:19941893
- cxcr2: (Pharyngula:Prim-5, RNA in situ) PMID:19941893
- cxcr4a: (Segmentation:20-25 somites, RNA in situ) PMID:19797767; (Segmentation:14-19 somites, RNA in situ) PMID:19797767; 4 more
- cyb5a: (Pharyngula:Prim-15, RT-PCR) PMID:21555593
- cygb1: (Segmentation:14-19 somites, RT-PCR) PMID:33358912
- cyp19a1b: (Adult, RT-PCR) PMID:16765461
- cyp1a: (Adult, RT-PCR) PMID:16765461; (Larval:Day 5, immunohistochemistry) PMID:12151636
- cyp21a2: (Pharyngula:Prim-5, RNA in situ) PMID:28938470; (Larval:Day 5, RNA in situ) PMID:28938470
- cyp26a1 (cytochrome P450 family 26 subfamily A member 1): (Segmentation:10-13 somites, RNA in situ) PMID:20368991; (Larval:Day 5, RT-PCR) PMID:29176573
- cyp2p10: (Larval:Day 4, RT-PCR) PMID:36396940
- cyp2p9: (Larval:Day 4, RT-PCR) PMID:36396940
- cyp51a1: (Pharyngula:Prim-25, RNA in situ) PMID:15827125
- dact1: (Pharyngula:Prim-5, RNA in situ) PMID:39570288
- dact2: (Pharyngula:Prim-5, RNA in situ) PMID:39570288; (Pharyngula:Prim-5, RNA in situ) PMID:31983425
- dag1: (Gastrula:Bud, RNA in situ) PMID:12091319; (Gastrula:Bud, RNA in situ) PMID:18632251
- dao.2: (Segmentation:14-19 somites, RNA in situ); (Pharyngula:Prim-5, RNA in situ)
- dbh: (Hatching:Long-pec, RNA in situ) PMID:28394883; (Larval:Day 5, RNA in situ) PMID:28394883; 1 more
- dbx1a: (Gastrula:Bud, RNA in situ) PMID:9007230
- dcaf7: (Pharyngula:Prim-5, RNA in situ) PMID:16759393; (Pharyngula:Prim-15, RNA in situ) PMID:16759393
- dcc: (Pharyngula:Prim-5, western) PMID:38627369; (Hatching:Long-pec, western) PMID:38627369
- dcn: (Segmentation:5-9 somites, RNA in situ) PMID:19211552
- dct: (Pharyngula:Prim-5, RNA in situ) PMID:18417109; (Pharyngula:Prim-5, RNA in situ) PMID:18068699; 4 more
- dctn1a: (Larval:Protruding-mouth, RNA in situ) PMID:18805097
- ddit3: (Pharyngula:Prim-5, RNA in situ) PMID:21920315
- ddr2a: (Larval:Protruding-mouth, RNA in situ) PMID:42323896
- ddr2b: (Larval:Protruding-mouth, RNA in situ) PMID:42323896
- ddx21: (Larval:Days 7-13, RT-PCR) PMID:27069811; (Larval:Day 4, RT-PCR) PMID:27069811; 3 more
- ddx24 (DEAD-helicase 24): (Pharyngula:Prim-25, RT-PCR) PMID:40339127
- ddx46: (Hatching:Long-pec, RNA in situ) PMID:22442707; (Pharyngula:Prim-5, RNA in situ) PMID:22442707
- depdc1b: (Pharyngula:Prim-5, RNA in situ) PMID:25458010; (Pharyngula:Prim-15, RNA in situ) PMID:25458010
- desi2: (Pharyngula:Prim-5, RNA in situ) PMID:18538138
- dhrs12la (dehydrogenase/reductase 12-like a): (Larval:Day 6, RT-PCR) PMID:31702067
- dhrs3a: (Larval:Day 5, RT-PCR) PMID:29176573; (Pharyngula:Prim-15, RT-PCR) PMID:21555593
- diaph2: (Pharyngula:Prim-5, RNA in situ) PMID:18941507
- dio3b (iodothyronine deiodinase 3b): (Pharyngula:Prim-5, RNA in situ) PMID:23165295; (Larval:Protruding-mouth, RT-PCR) PMID:28658938; 6 more
- disc1: (Segmentation:14-19 somites, RNA in situ) PMID:21859895
- dkk3a: (Pharyngula:Prim-5, RNA in situ) PMID:21889616
- dla (deltaA): (Segmentation:10-13 somites, RNA in situ) PMID:18534570
- dlat: (Hatching:Long-pec, RNA in situ) PMID:19007914; (Larval:Day 4, RNA in situ) PMID:19007914; 1 more
- dlb: (Larval:Protruding-mouth, RT-PCR) PMID:27458029
- dlk1: (Larval:Protruding-mouth, RT-PCR) PMID:27069811; (Larval:Day 5, RT-PCR) PMID:27069811; 3 more
- dlx2a: (Pharyngula:Prim-25, RNA in situ) PMID:22965233; (Pharyngula:Prim-5, RT-PCR) PMID:38456586; 2 more
- dlx5a (distal-less homeobox 5a): (Hatching:Long-pec, RT-PCR) PMID:37083955; (Pharyngula:Prim-5, RT-PCR) PMID:37083955
- dlx6a: (Hatching:Long-pec, RT-PCR) PMID:37083955; (Pharyngula:Prim-5, RT-PCR) PMID:37083955
- dnajc3a: (Larval:Protruding-mouth, RT-PCR) PMID:27069811; (Larval:Days 7-13, RT-PCR) PMID:27069811; 3 more
- dnajc9: (Hatching:Long-pec, RNA in situ) PMID:26786512
- dnmt3ba: (Pharyngula:Prim-5, RNA in situ) PMID:24123478
- dnmt3bb.1: (Pharyngula:Prim-5, RNA in situ) PMID:24123478; (Pharyngula:Prim-25, RNA in situ) PMID:26814702
- dnmt3bb.2: (Segmentation:20-25 somites, RNA in situ) PMID:19946145; (Segmentation:10-13 somites, RNA in situ) PMID:19946145; 1 more
- dnmt3bb.3: (Pharyngula:Prim-5, RNA in situ) PMID:24123478
- doc2a: (Larval:Days 7-13, RT-PCR) PMID:28934389
- dre-mir-182: (Larval:Day 5, RT-PCR) PMID:31311951; (Larval:Protruding-mouth, RT-PCR) PMID:31311951; 1 more
- dre-mir-183: (Larval:Protruding-mouth, RT-PCR) PMID:31311951; (Larval:Day 5, RT-PCR) PMID:31311951; 1 more
- dre-mir-96: (Larval:Protruding-mouth, RT-PCR) PMID:31311951; (Pharyngula:Prim-5, RT-PCR) PMID:31311951; 1 more
- dse: (Pharyngula:Prim-5, RNA in situ) PMID:25793894; (Larval:Protruding-mouth, RNA in situ) PMID:25793894; 1 more
- dstyk (dual serine/threonine and tyrosine protein kinase): (Segmentation:14-19 somites, RNA in situ) PMID:31980602; (Pharyngula:Prim-5, RNA in situ) PMID:31980602; 2 more
- dtl: (Pharyngula:Prim-25, RT-PCR) PMID:33476374; (Hatching:Long-pec, RT-PCR) PMID:33476374
- dusp5: (Segmentation:5-9 somites, RNA in situ) PMID:18927432; (Segmentation:20-25 somites, RNA in situ) PMID:18927432; 3 more
- dym: (Hatching:Long-pec, RNA in situ) PMID:21280149; (Larval:Protruding-mouth, RNA in situ) PMID:21280149; 1 more
- dyrk1b: (Segmentation:20-25 somites, RNA in situ) PMID:20014342; (Pharyngula:Prim-5, RNA in situ) PMID:20014342
- e2f4: (Pharyngula:Prim-5, RNA in situ) PMID:30218642; (Pharyngula:Prim-25, RNA in situ) PMID:30218642
- e2f7: (Hatching:Long-pec, RNA in situ) PMID:22903062
- e2f8 (E2F transcription factor 8): (Hatching:Long-pec, RNA in situ) PMID:22903062
- eda: (Hatching:Long-pec, RNA in situ) PMID:32703943; (Hatching:Long-pec, RNA-seq) PMID:32703943
- edn1: (Pharyngula:Prim-5, RNA in situ) PMID:23209659
- ednrba: (Pharyngula:Prim-15, RNA in situ) PMID:21073867
- eed: (Pharyngula:Prim-5, RNA in situ) PMID:34831364; (Hatching:Long-pec, RNA in situ) PMID:34831364
- eftud2: (Segmentation:14-19 somites, RNA in situ) PMID:26118977; (Larval:Protruding-mouth, RNA in situ) PMID:32703943; 3 more
- egr2b: (Segmentation:14-19 somites, RNA in situ) PMID:15582776
- eif4a3: (Hatching:Long-pec, RNA-seq) PMID:32703943; (Larval:Protruding-mouth, RNA in situ) PMID:32703943; 1 more
- eif4ebp1: (Hatching:Long-pec, RNA in situ) PMID:24143132
- eif4ebp2: (Hatching:Long-pec, RNA in situ) PMID:24143132
- elavl2: (Pharyngula:Prim-5, RNA in situ) PMID:21337467
- elavl3: (Larval:Day 5, RT-PCR) PMID:39215931; (Hatching:Pec-fin, RT-PCR) PMID:39215931; 1 more
